immunodeficiency 123
Homo sapiens, Alliance of Genome Resources disease annotations

A T cell deficiency that is characterized by the onset of HPV-related common cutaneous warts in the first decade of life and that has material basis in homozygous mutation in the CD28 gene on chromosome 2q33.

Identifier: DOID:0061089
Synonyms: IMD123; immunodeficiency 123 with HPV-related verrucosis
Parent terms: is a autosomal recessive disease; is a T cell deficiency
Evidence codes: IAGP association of genotype and phenotype

Associated genes (1):
- CD28 (CD28 molecule): implicated, IAGP
